Organism: Homo sapiens
Source: DSigDB
Evidence: approved drug, ChEMBL activity

Targets (1):
- NFE2L2 (NFE2 like bZIP transcription factor 2): Potency 14581.0 nM

Compound: thiamine
